Organism: Homo sapiens
Source: TFLink, small- and large-scale evidence (part 1 of 2)

Targets (3843):
DYNC2I2, H3-3A, VPS51, CDKL1, PERP, TLE4, PPP1R42, WDR74, FAN1, FGFR4, BBC3, FCGRT, TYW1B, TSPAN8, ZNF567, CCN2, GPATCH11, CCDC68, IKZF3, SERP1, EFCAB10, C1D, ASNSD1, KCNIP2, IL32,
RPS3A, FCSK, RAB5B, GDI2, TTLL12, UBE3A, FRK, KIFC3, AUTS2, TLCD1, CSRNP3, CSTPP1, IDH3A, NKAIN4, ZNF117, SUPT4H1, TMEM248, ANXA2, UBE2H, FAF1, LMBRD2, SLC6A4, AGBL5, RIOK3, THAP5,
LOC441493, TOR1B, CCL20, GTF2A1, UPP2, SLC12A4, CACNA1A, GMEB2, CNKSR1, ALDH3A2, DOK4, ZNF468, CNIH2, WDR11, RORA, NPIPB2, ZNF638, RAD23B, FOXN2, NAT1, PDHB, MCF2L, BDP1, SH3D19, SH3GLB2,
AMDHD2, GTF3C3, MEGF6, RPS13, MFNG, GPNMB, MEX3C, DDX18, ZFP91-CNTF, SUMF1, PSMD3, VPS72, ATF7IP, NKD1, MPV17, RPF2, GLI1, KAT14, DOCK5, RNF186, FANCD2, CNOT8, SNX10, RNF43, HPF1,
ZNF175, ZNHIT6, NEU1, SOCS4, TGS1, TYW3, KRTAP2-3, SMIM29, CDON, TMEM135, MRPL9, CLASP2, TMBIM6, LMCD1, PSMG4, THNSL1, BDH2, SFR1, LGALS8, FBXO17, ITGB4, CPVL, TEAD4, ADH7, MTAP,
S100A13, EPB41, ANKRD55, AP2A2, FGF9, GEMIN6, MST1R, FANCC, SYN1, STEEP1, SNRPF, KCNAB2, ALDH7A1, ZBTB45, THOC2, ATAD1, MRFAP1, STAT4, FKBP4, GHR, TPST1, PDE9A, WDR81, PTPRA, IRAG2,
KATNA1, TMEM69, ZNF519, MOGAT3, DENND3, C4BPB, EFNA3, LONRF1, LAMA1, DST, YARS2, DZANK1, PIP4P2, MBLAC1, MRPS24, ATRIP, LPIN1, MBTD1, SLC4A8, ZNF263, ODAD4, CMC1, TOR1A, YPEL1, CPSF1,
SLC25A23, ISLR2, CFL1, SCUBE1, RPS4Y1, WRAP53, TEDC1, GNB1L, CALM3, COX11, CARINH, DFFB, LGALSL, FBXO38, FBXL18, KCNJ11, ENTPD6, RPS6KA3, PALM2AKAP2, BCL9, SS18, ELF3, RHOT2, MPDZ, PHF7,
ZFAND6, NPDC1, FUNDC2, SLC30A9, CLCN7, TOP2B, SNRPC, FILIP1L, TP53INP2, PLCL1, HINT1, PRKCI, CCND1, HPD, CEP112, PPP1R1C, AAK1, ZNF184, HSD17B14, CHEK1, AKAIN1, ARHGAP45, SMARCD3, CCAR1, SLF1,
ZNF284, IGLV1-51, OSGEPL1, MYO9B, ANKEF1, CHMP3, MYL5, TNRC6B, ZNG1C, PLEKHO2, NLN, SPC25, NLRC4, SGPL1, TBP, POU6F2, HELLS, CCDC3, EBAG9, TRIOBP, CATSPERD, TRMT13, MED1, DNMT3B, TNS2,
TTLL1, HOGA1, SCYL3, C1orf122, UTP4, OLFM1, YLPM1, DKC1, NGRN, SF3A3, PTPRM, YWHAQ, ZNF571, CLIP4, PLSCR5, SRPK1, LAMP1, N4BP2L1, TOP3B, STAT1, C3orf38, NFXL1, ADGRG6, FEZ2, PATL2,
TOB2, STEAP1, PROCA1, INO80C, PCDHGB1, PSMB1, ACE2, DLX4, CDH12, TRPV2, SPMIP4, CDKN1A, ZKSCAN1, DEK, NDE1, FAM186A, A2M, SLFN12, NFATC3, ZBED6, SCAPER, NEXN, IP6K2, LAMTOR5, PXMP2,
GCAT, NR1I3, ZNF764, SLC39A1, VGF, FAABTP, TRAV13-1, EHD2, ALDH3B1, TKT, BMI1, USP8, PREPL, ZDHHC18, HAUS8, KCTD5, NDUFA8, ENGASE, PRMT2, MRPL12, MCM8, CEP135, BLOC1S1, FAM86B1, ARMC6,
RIGI, NANOS2, HS3ST2, RPS6KB2, TCFL5, PARL, SRRD, HNRNPL, USP9X, ITGAL, PIK3CA, TMEM141, ADRM1, SULT2B1, STX18, CATIP, SPAST, LSM2, DAAM1, LTO1, NUP98, ASXL2, DNAAF11, DYM, PKLR,
CHRNA2, MIER3, SLC7A9, MCU, ATP5MF-PTCD1, FBXL5, CRY1, TCAIM, BSG, EDEM2, CLPTM1L, HSCB, CAPRIN2, CAMKMT, MOV10, MRPS33, ANO10, DHTKD1, ERAP1, CC2D1B, GPX8, TOGARAM1, HTR5A, N4BP1, NOTUM,
FAM184A, UNK, GPRIN1, TAB2, RAPGEF6, LRRC9, LDHA, SYDE1, ANXA2R, ANKRD49, STPG1, SCP2, C1orf167, LITAFD, PITRM1, CHTOP, ATP6V0E2, CDH23, SYNCRIP, GATAD1, MSANTD2, CACNB3, TRAV40, PIEZO1, FABP3,
TK1, C17orf75, CDK10, C19orf12, APTX, RASL10B, ZNF385A, CTH, SEPTIN11, ACOT6, ADAMTSL5, TRAP1, SAGE1, BAHCC1, DOLPP1, IFT122, GCSH, HPCAL1, CEP350, LMF2, MMD, MEGF10, ATP1B1, LSAMP, STEAP2,
WDR70, GDF15, NFKBIB, EIF3D, PRMT9, TRAM1, ACTN4, C2orf92, COMMD1, ACOT7, BLVRA, RPL10A, MDN1, ATP5MK, SHF, C1GALT1, PTGR2, SHANK2, FAM161B, WDR33, RBM7, GREB1, GSTM2, EIF2AK1, C2CD2L,
ZNF500, DNMT3A, PCLAF, GEMIN8, CYGB, FAU, SPPL2A, SYP, DENND10, EIF2D, MAT2B, TANGO6, LGR6, UBR4, CHD6, SMNDC1, NOTCH2NLA, SOWAHC, SERPINE1, CDK6, PEBP1, CREB3L2, MPZL1, CD74, IL13RA1,
MIER2, ZNF879, NDST2, NR4A1, S100A16, MEIS1, PTPRS, CYB5D2, DUSP6, UROS, SLC7A11, SETBP1, NEURL4, MRPS5, ZNF324, RARS1, CNOT6, YPEL3, SIRT1, ZDHHC11, ZFAND2A, SLC25A42, PEX19, TEX10, RPS26,
TSPAN1, CD274, GIPC1, ZNF862, METAP2, SCG2, KCNK12, RWDD3, SINHCAF, RRP15, LRRTM3, SBNO2, AKR1D1, ANKS6, CXCL12, AP2S1, TSPAN4, OMG, SIN3A, HOXC10, CTDSPL2, NDUFB10, ATAT1, SHBG, RTL10,
CPAP, ADAP2, TOMM20, DRG2, ANKS3, MCM4, NECAP2, CEP83, SLC39A9, EVPL, KHK, SPACA6, DKK1, TOGARAM2, R3HDM2, OMA1, MTIF2, STMN3, CHDH, IGLV1-40, TMEM144, SH3KBP1, LHX3, PPIB, UBE2I,
CDC42EP1, RAB3GAP2, EXOSC3, FOSL1, COL4A3, PPHLN1, TMEM101, AHR, RPL6, SLC67A2, POLE4, BIRC2, WASHC2A, MED18, CFAP298-TCP10L, HIF1AN, DMAC2L, VSIG10, EBF4, TIMM10, RIN2, UNC80, SEMA4G, CASKIN2, PPTC7,
MAP2K6, GRM2, DESI2, ISY1, NACA, SLC25A45, EPB41L4B, VAPA, PRSS27, PALM, PDLIM2, ARRB1, ZMYM6, WWC1, RPS10-NUDT3, AMMECR1L, HSPBP1, PIK3C2A, IL1R1, ISG20L2, KIAA1143, SIL1, LRRD1, SSUH2, COQ10A,
CCDC191, SULT1B1, MUC12, HSD17B6, CFAP99, PPP1R11, MORC4, MAGOHB, PRIM2, CASTOR1, B3GLCT, TRIO, BNC2, ZNF611, ART4, IFT56, SKI, AMZ2, SOCS6, DEPDC7, USP31, LDLRAD4, KPNA4, NPR1, LMNTD2,
HERC1, PRICKLE3, FAM117B, HINFP, C16orf96, CNNM2, GSTO1, DNAJB12, FOXRED2, ZC2HC1A, SP2, CLEC18C, CDK11A, SEMA6B, WRNIP1, GASK1B, CA5A, TMT1B, TMEM198, FKBP1A, DNAAF10, SACM1L, TMEM209, RMND1, NOMO3,
ZNF225, MRPL46, FBXO34, HAPLN1, SCAMP5, ZNF791, B4GALT5, ZNF391, GADL1, C1QBP, USP48, PIPOX, EXOSC9, MOB4, ITCH, EEF1AKMT2, CCDC107, ZNF670, RCOR3, PGAP4, RBM25, NOP10, ARHGAP19, PIGA, KDM3B,
ST3GAL2, MRE11, RBSN, TCEANC2, DCPH1, ATP1B3, SART1, RFESD, TGDS, H4C1, CHURC1, MRPL28, EXTL3, N4BP2, USP37, PMPCA, DYRK4, DDX54, GNS, U2AF2, RCHY1, TRUB1, DCLRE1B, TAS1R1, MARCHF6,
PRPF38A, ABCB7, RUNX1, FLNB, CARD19, SOX13, TOR4A, SSR2, DTX4, VNN3P, SLC7A7, SH3GL1, DHRS13, PBX2, PPP1R3E, MOCOS, TCTN3, PLEKHH2, S100PBP, SPSB3, SERINC3, TMEM37, ITGAV, PTPRF, MTF2,
CPEB3, CFAP298, JKAMP, SCN3A, USP15, ETS1, PHLPP1, SNRPD3, PAQR9, CHP1, AMN1, HRCT1, SPATA33, TFB2M, LANCL1, CASP7, NFAT5, MGST2, ABCE1, PI4K2B, NDUFC1, KIRREL3, ZBTB17, TRAF2, BRMS1,
PIERCE1, WDFY1, PLIN2, SEC23IP, RNF144B, B4GALNT1, ZNF112, KIF20A, SRRM1, TNKS2, POM121L2, RNF111, CD8A, PACSIN2, CT45A10, CST9, CHEK2, BBS1, ZNG1E, C9orf43, CUL5, SCAMP1, TFAM, B9D1, CYP27A1,
AGPS, TMEM128, GTPBP3, GINS2, AGAP1, TNNT2, SLC35E1, LATS2, VPS36, ILF3, AP3M1, IFFO2, SYNPR, PRUNE2, TBL1XR1, RHBDF1, ZNF585A, ACP3, RINT1, VPS18, GLIS3, TTL, CCDC138, ITGA9, MAGOH,
OGDHL, COBLL1, SMYD4, ZNF324B, PTGES3, RAD18, CCNQ, POT1, C1RL, STEAP1B, MRPS27, TRIM46, SLC39A13, TESK2, ADH5, SLC60A2, SRI, RORC, PDE4C, ICMT, OGT, KLHDC7A, NSL1, RALGPS1, ENO3,
NFE2L2, ADAMTS6, AGL, LCORL, LACTB2, GAS2L2, STAU1, ELL2, DNAH11, MRPL39, ELP6, ZC3H6, SH3TC2, ZNF532, CLTCL1, FGD3, TMEM253, CITED2, GLS2, CNNM4, FTO, RAD54L, NAE1, SORT1, KCTD11,
PCSK1N, SLC10A7, RBFOX2, FOXP1, CNNM3, RREB1, NRIP1, C9orf72, ATXN7L1, GRK4, SYNRG, TCF7L2, RNF19A, SLC20A2, CCP110, ANO8, PLXDC1, U2SURP, ST6GAL1, PRIM1, NETO2, BIRC3, LRRC57, ZNF286B, ZNF684,
RAB10, CIMIP2B, GPBP1L1, SDC1, GPR39, UBR5, KIF11, ZNF211, ZNF419, ZC3HC1, PUS10, PRKCA, CDKL3, AZIN1, SLC38A12, PTPN23, QTMAN, MBNL3, ZNF527, PPA2, TRIM23, CFAP69, DLC1, SAA4, CRYBA2,
UEVLD, SHISA5, TRIR, HELZ, MARK4, NELFCD, RPS6, IGDCC3, PREX1, MAPK6, SLC16A5, ALDH2, ZNF343, UCHL5, FBXO33, MGAT5, RAPGEFL1, RCAN1, USF2, MAPKAPK3, QTGAL, RBMS2, PSPH, SET, CORO1C,
ZNF491, NUP133, VPS37D, TTC13, SPOCK2, GCC2, ARRDC3, NR0B2, CDK5RAP3, PLEKHA8, EIF1AY, HOOK2, SLC25A6, MAP3K4, PDE7A, IGF1R, HSPA1A, NAT8, BATF2, IGLV6-57, ZNF417, DISP1, ADPGK, TRMT5, L3MBTL1,
MACF1, AVEN, SPRED2, SPTLC1, TRNP1, ENDOV, TJP3, FAM13B, GNB1, PDXP, CHD8, NKX3-2, FAM169A, MRPS25, PLEKHG2, HTR1A, ABCC3, SPESP1, VPS37B, LIMCH1, AQP10, FA2H, LGALS1, RPS20, DBT,
EOLA1, TFF3, HOMER2, BAALC, SSR3, UTP25, ANKRD62, SYMPK, ORAI1, PHOSPHO2, SORBS2, PSMD9, FLYWCH1, CLYBL, ELF1, KRT13, WSB2, NGLY1, ANP32A, TRMT61B, NUTM1, RNPC3, TRAV9-2, STX1A, GPX2,
DCAF11, SEMA4B, TGIF2, APOC3, STC2, BZW2, ERLIN1, UBE4A, PTPN14, GMDS, RFC5, ZNF589, MRPL49, LPXN, CFAP276, NGEF, B2M, LRRC56, RUBCN, RALGAPB, PRPF39, PRR7, RAD21, SPHK1, CRYZL1,
CNN3, ECI2, MGAT4A, GSE1, SMARCD2, EPM2A, ABCC9, UNC13B, ADAM15, PIWIL2, SLC45A4, BTAF1, PLPP6, TUBB2A, PTPRK, RESP18, MFSD12, ZMPSTE24, PLEKHG5, PLAAT5, ZNF83, SGK1, TLK2, JAML, AKR1C3,
PDS5B, SNF8, GPCPD1, TSHR, FNDC1, HAVCR1, RAB3C, TRAPPC3, SMPD4, EIF3M, SLC27A4, ARL6IP4, RBM4B, UBAP2, NISCH, PPIL4, B3GALNT2, IGFALS, PCSK1, VCF1, PPFIA3, MRPL21, KLF11, TASOR, KDM5A,
IRS1, XPNPEP1, OTOP2, ARL8B, FN1, TOMM22, NEK1, GFOD1, FRA10AC1, HECTD4, ZNF425, CFAP57, LYZ, YAF2, MYO1D, TRIM74, TRBV30, DZIP1, LMOD1, PARG, ALG10, FAIM, NFKBIL1, AP3S2, RERGL,
FANCA, GPATCH4, ZNF69, ATP6V1C1, DNAAF9, CNIH1, OSMR, RAB17, PARP11, HSPA4L, KCTD6, SNRNP200, SLC16A6, THADA, AP2M1, CLIP1, PISD, PSMB4, MRPS12, FRMD6, SNX1, FDXR, SMG6, PERM1, EHHADH,
KIFBP, BLTP2, SLC17A7, COMMD3, RBM15B, DHX15, FRMD1, PRDM11, CCDC88B, DIAPH1, COP1, PTPRN, MTERF1, PLCXD2, HAUS2, DGKG, GET4, ZNF354A, UBXN1, MRPL22, DTD2, ACP2, DCP1A, FGL1, CENPB,
C1QL4, PURB, SLC25A18, BCKDK, ABCD3, TRIM15, TEX48, ZNF84, VRK1, HEG1, MGRN1, CNOT10, SDHC, SLIRP, ZNF202, ZNF763, LCP2, OAS1, SYCE3, BCAM, ASB5, ZC3H11A, UMPS, KRT7, RNF10,
CAPZA2, IQCN, MED13, DYNC1LI1, FUBP1, EHD1, HSF2BP, LIN7A, REXO4, PASK, PKD1L2, FTCDNL1, MFSD8, ATG5, THAP6, FZD4, ZFYVE16, BEST1, TMEM115, PARD6B, PLCB1, CSNK2A1, ADGRG1, SYT7, ATG7,
CAPN8, PCNX4, TCF4, ALKBH3, BLOC1S5-TXNDC5, BRD3OS, PIGB, LMTK1, ATAD2, DHRS7B, TSKU, KCNB1, RWDD1, PRAME, KRTAP3-1, CARNMT1, TBC1D8, ETV4, ZNF594, AZI2, SMN1, PTK2, RPAP2, TRAPPC14, PHC2,
MCM7, TAB3, LSM4, FKBP7, BIN1, E2F7, DBP, ALG14, PKP4, NAMPT, UBE2A, CALR3, MED11, MYO19, EOLA2, PCDH15, SEC24D, ZNF76, ATP6V1H, ASAH1, TIPIN, PPFIBP1, TUBB2B, ZBBX, COPS4,
FBXO25, RBPJ, INPP1, GALNT17, RFX2, CHRNA4, CBLN3, ARHGAP17, PCDH1, GPHRA, PPP1CC, RILP, ESCO1, DNER, ADGRF3, DRD3, SLC26A4, ADGRL1, TRAV41, TXNDC9, DBNL, PFN2, DDB2, CACNA1D, FAM124A,
SEC22C, PPP6R1, KIAA1217, BLMH, NSUN4, C1GALT1C1L, ATP5MG, TACC2, SESTD1, MYCBPAP, SCNN1A, RPL3, BFSP1, EFR3B, FBXO15, FZD1, TTC1, MKRN2, GTF2IRD1, SEC62, SBNO1, PIGBOS1, CCNE1, NDUFS1, SLC14A2,
PHACTR4, CYREN, HUS1, SLCO2B1, SRSF7, VWA7, RNF19B, COL4A6, CENATAC, RMDN1, PDE8A, RPL22L1, TFEB, ZNF420, TLN1, DRC7, SLC35B4, POLG, CCND3, KIF15, PYCR2, SLC7A6, LYSMD1, RRAS2, PTPRG,
SSB, ELAC2, SYNJ1, SLC35A3, LRRC71, AP1G1, CRYGD, AMACR, FAM53C, ABLIM1, SEPTIN1, TSGA10, RPL18A, TFDP1, ARB2A, SYT14, H2AJ, CHRNA7, BHLHA15, CAPZA1, TRIM33, COMMD2, SCAI, MTMR12, NDUFS6,
KRTAP5-5, DCBLD2, ACTN2, GFI1B, CUEDC1, NARS1, RNF128, PRSS23, FSTL3, UBA6, ATXN7, DNAJC8, SLC26A2, RACGAP1, HR, CFAP263, NFKB2, RRP8, IQSEC1, COX7A2L, MZT2B, GNE, AJUBA, ZBTB4, PFKL,
CHTF8, XBP1, PCGF1, ADIPOR1, TDRD10, NMT1, DRAP1, CCDC97, DAP3, SMLR1, PRRT1, ZNF610, ANKRD65, LIG3, HTRA2, EIF4E3, GTPBP2, RNF20, LIN54, RXFP4, GPX1, CYP4A11, CELSR1, RPS17, XYLB,
PRKDC, CHAF1B, PANX1, MAPKBP1, BAP1, SYN3, LOX, CYP2U1, RABL2B, BRME1, IER3, ARAF, CMC2, PBX3, CTSH, EPHX2, PLG, SRGAP2C, SRF, CFAP221, INSR, LRTM2, DAZAP1, AGXT, ADAMTS17,
GSTZ1, FBH1, ATP2B4, SLC2A2, ZNF621, SLC22A11, RSPH10B, ARSA, KIZ, MAGI1, PLXNB1, BCKDHB, MTTP, YJU2, SSTR3, TPCN1, GORASP1, SERPINA11, MRPS22, CDK5RAP1, CTXN2, INTS5, SLC17A9, ZNF540, CAPN12,
ACTR2, DENND4C, THUMPD1, MYL6, CTNND1, GCFC2, ZNF182, COPG2, ZNF587B, SPACA9, CAMK2B, SRRM3, ADRA1A, SMG1, ZBTB40, TRAV6, TNFAIP1, MCM3AP, CCT6B, EPC1, ASIC3, DXO, PURG, TCTN2, PCDHA7,
ACYP2, GORASP2, MED23, SAMD4A, SF3A1, PPP3CB, ZNF181, EPOR, PNPLA6, CST5, COG3, LEMD3, ITPR1, TULP3, ICAM5, DLEU1, SEC16A, ABHD10, ELAPOR1, TMEM255A, UBE2B, POLDIP2, EIF2A, DNASE1, NIN,
OTUD6B, DONSON, XKR9, SLC34A2, ZNF749, ZNF765, PPRC1, BCL2L12, CSE1L, RGS20, SLBP, ARHGAP18, ANKRD36, TMEM50B, CGN, NSD3, ARAP1, ZNF227, PFN1, RSPH3, VPS13D, PSORS1C1, COL4A5, CASTOR2, CCDC142,
NOX5, RP9, PRAG1, CCDC77, PSMA3, COPS3, VPS9D1, PRR3, SLC25A10, MARCHF4, AUP1, PARP1, TEX2, BCCIP, ATP6V0C, TRABD2B, ABCD4, PLA2G2A, KRTDAP, SCNN1G, ACSS3, LRP6, CBX8, RTL9, BEND3,
MAPRE2, FZD5, SLC13A3, SYBU, PIK3IP1, RIOX1, TMEM94, IKBKB, TSLIG2, CLIC4, GRIA2, ITGB7, ELOVL2, ALKBH2, C5orf34, STAG2, CNTD1, CCSER2, FBN3, ZNF28, SLC9A1, MTCH2, NAPG, PDPR, SGO1,
CCDC66, MBD2, PAX8, NDUFB3, DNAJB5, TBL1X, SMC3, IFT70B, ZCCHC8, HARBI1, PDK2, CGGBP1, CENPU, DAPK3, NDUFS2, ZNF140, CISD1, CREB5, TMEM45A, GNL3, SEC14L1, MIX23, TSPO, GUCD1, GSX1,
HAPSTR1, SYT4, ASTL, CGB1, RNASEK-C17orf49, BORCS8, KLHL17, TRAV8-6, METTL15, STARD13, PAK6, DRC2, KRT19, PHKA2, ENDOG, FAM135A, RHNO1, STRN4, KATNBL1, NES, IMMT, PGRMC2, FIS1, CPOX, SMPD1,
XPO6, E2F3, LRRC15, CHI3L2, SLC35B1, PI4K2A, ATF6, CAPN10, CCZ1, TYW1, SMARCC2, EEF1D, IFT52, ZNF438, IQGAP2, TATDN1, NCOA4, MIDN, AMBP, OSBPL11, ZNF395, AFG2B, MXI1, ZMYND11, PKD2,
NID1, CWC15, SLC36A3, IZUMO4, PDCD11, GATM, B4GALT4, STXBP6, BOD1L1, MRPL14, PLPPR1, MTMR9, DOT1L, ACBD7, CCDC125, IFITM2, PYGL, CALU, TTC27, NFYA, UFC1, EML1, ZNF148, DDX41, PCDH10,
SLC19A3, ACTB, ADA, IREB2, UAP1, SNX8, OGA, RXRB, DSP, CDH2, CCSAP, CCDC148, CHMP6, ZBTB38, DCTN6, ANKS1A, CALM2, NDC1, SLC35E2B, SLCO4A1, CYP2D6, CPT1B, CLUL1, ZBTB11, FYTTD1,
PDXK, SNRPB2, POLR3GL, BMF, ASXL1, ENKUR, BCL2L11, DENND2B, SH3BP1, TRIM29, XRCC2, CPS1, DAG1, COMMD4, CDC42EP3, MEAF6, ITGB5, GPR37L1, DEPP1, SIK2, RAB14, MAPK1IP1L, KDM4D, RIPOR1, RBPJL,
CCDC43, P3H3, SEPTIN9, NHERF2, THAP4, YAP1, RPH3A, ZNF217, PEX12, LYST, WDPCP, TDRD7, FCHO2, ACBD4, VAC14, BMPR1A, TJP2, BACE1, POR, PAQR4, POLE2, UBE2G2, ZNF81, DNAJB11, GCNT2,
MRPL30, VMP1, TTC23L, URGCP, CA2, SSRP1, TINAGL1, ARFRP1, RUMY2, ATN1, PLCB4, FTCD, ARHGEF2, HPX, PLEKHG1, MCMBP, DDX17, PTRH2, WDR45B, KLHL38, EEF1B2, DPY19L1, ENPP1, ZNF768, ARL14EPL,
GPR6, DNAJB4, PURA, AQP7, DPP9, LAMB1, NR1D2, PKHD1L1, MERTK, ADD3, JOSD1, CCNC, MASP1, WWC2, PHF20L1, LMBR1, CDIP1, TMPRSS3, CMTM3, NFIX, TRMT2A, TFE3, FBLN1, RAP2A, HEXA,
ZNF554, KDM4C, TMEM43, SERPINE2, SNUPN, MACROH2A2, GTF2H2C, A4GALT, KHNYN, FBXO43, KXD1, TSG101, PPP1R21, ZNF320, CLNS1A, GAP43, SLC22A9, FUNDC1, NSMCE3, RPL27, TIPE1, RBM23, EIF1B, AAAS, AXIN2,
RUFY3, MYL12A, SKP1, TTC39A, PPP4R3B, QSOX2, CASC3, CLDN7, RHOJ, TNS1, BRAF, RGS14, CASZ1, DSE, TMEM126A, DRAM2, HARS2, TMEM50A, ZNF695, LRRC75B, FRG1, TSNAX, CCDC192, JUP, RBM19,
MAP1LC3B, NMT2, ASDURF, PKM, CRCP, MIPEP, ZNF444, MAN1A1, RAB27A, CLDN2, GABRE, SOD1, MAX, DGCR8, HSBP1L1, HBS1L, ASGR2, HINT2, GAS2L1, CTU1, SEMA6A, MRPS14, HAGH, MAF, SLC2A4,
SLC25A36, CNTNAP2, HACL1, CD2BP2, FADS2, PRKAA1, DAGLB, ALG8, SIKE1, FABP5, ZNF426, CMTR1, TATDN3, SLC25A12, OPA1, TMBIM1, COX16, LRMDA, NRDE2, GLI2, RAB4B, SETD5, FMNL1, DOP1B, GUSB,
OXSM, AGPAT3, FAM117A, SMG8, ACY3, ITSN1, SCAF11, USP22, SOCS3, PTHLH, SMAD3, LIPT1, ELP3, POC1A, UGT2A3, CTSC, GPR156, ACLY, IL1RAP, HEATR1, ARPC5L, PCDHB10, LRP10, DNAAF3, GOSR2

Transcription factor: TEAD3 (TEA domain transcription factor 3)
